AC009120.6
Homo sapiens, miEAA, NPInter mature

microRNAs (86):
hsa-miR-127-5p hsa-miR-129-5p hsa-miR-1298-5p hsa-miR-130a-3p hsa-miR-130b-3p hsa-miR-135b-5p hsa-miR-145-3p hsa-miR-15b-5p hsa-miR-16-1-3p hsa-miR-185-3p hsa-miR-186-3p hsa-miR-188-3p hsa-miR-195-3p hsa-miR-216a-3p hsa-miR-217-5p hsa-miR-219a-5p hsa-miR-22-3p hsa-miR-25-3p hsa-miR-28-3p hsa-miR-299-3p hsa-miR-300 hsa-miR-301a-3p hsa-miR-301b-3p hsa-miR-302a-3p hsa-miR-302b-3p
hsa-miR-302d-3p hsa-miR-302e hsa-miR-3118 hsa-miR-3167 hsa-miR-320b hsa-miR-320c hsa-miR-320d hsa-miR-324-3p hsa-miR-326 hsa-miR-330-3p hsa-miR-335-3p hsa-miR-33a-3p hsa-miR-33b-3p hsa-miR-363-5p hsa-miR-3666 hsa-miR-367-3p hsa-miR-369-3p hsa-miR-370-3p hsa-miR-371a-3p hsa-miR-372-3p hsa-miR-373-3p hsa-miR-374c-5p hsa-miR-378a-5p hsa-miR-378b hsa-miR-378c
hsa-miR-378d hsa-miR-378e hsa-miR-378f hsa-miR-378h hsa-miR-378i hsa-miR-379-3p hsa-miR-381-3p hsa-miR-382-5p hsa-miR-409-5p hsa-miR-422a hsa-miR-424-5p hsa-miR-4295 hsa-miR-4306 hsa-miR-4429 hsa-miR-454-3p hsa-miR-4644 hsa-miR-488-3p hsa-miR-490-3p hsa-miR-497-3p hsa-miR-503-3p hsa-miR-520a-5p hsa-miR-520b-3p hsa-miR-520c-3p hsa-miR-520d-5p hsa-miR-520e-3p
hsa-miR-551b-5p hsa-miR-655-3p hsa-miR-670-5p hsa-miR-6866-3p hsa-miR-6893-3p hsa-miR-7-2-3p hsa-miR-758-3p hsa-miR-760 hsa-miR-876-5p hsa-miR-92a-1-5p hsa-miR-92b-3p
